Organism: Mus musculus
Source: miEAA, Cellular miRNAome Highly expressed mature

microRNAs (13):
mmu-let-7c-5p, mmu-let-7f-5p, mmu-miR-100-5p, mmu-miR-10a-5p, mmu-miR-10b-5p, mmu-miR-199a-3p, mmu-miR-21a-5p, mmu-miR-22-3p, mmu-miR-221-3p, mmu-miR-222-3p, mmu-miR-26a-5p, mmu-miR-29a-3p, mmu-miR-92a-3p

microRNA set: Highly expressed in Fibroblast skin
